Organism: Homo sapiens
Source: MSigDB 2026.2.Hs, GO biological process

Members (11):
ABCD1, ABCD2, AVP, AVPR1A, CD74, EDN1, EDN2, IL1B, PLA2G3, PLAA, PTGS2

Set: GOBP_POSITIVE_REGULATION_OF_UNSATURATED_FATTY_ACID_BIOSYNTHETIC_PROCESS
positive regulation of unsaturated fatty acid biosynthetic process
Exact source: GO:2001280
